Gene set: Pronucleus
Species: Homo sapiens
Database: Enrichr library Jensen COMPARTMENTS
Set type: proteins located in a subcellular compartment
Resource: http://compartments.jensenlab.org/

Genes (14):
AKAP8 AURKA CBX1 CCNA2 CENPF DPPA3 EED EZH2 HNRNPL HSF1 RIF1 SLC2A1 TBP TET3
